# MP:0011376 abnormal kidney corticomedullary boundary morphology

Organism: Mus musculus
Source: Enrichr library MGI Mammalian Phenotype 2017
Set type: genes associated with a phenotype

Genes (9):
Crim1, Adamts1, Sdccag8, Thbs1, Ptgs2, Mmp14, Ace, Bcl2, Clcn5
